# SLC26A4_PAEP positive cells, Adrenal

Organism: Homo sapiens
Source: ScType database
Tissue: Adrenal

Expressed markers (15):
- HSD3B2 (hydroxy-delta-5-steroid dehydrogenase, 3 beta- and steroid delta-isomerase 2)
- RP11-378A12.1
- SPINK8 (serine peptidase inhibitor Kazal type 8 (putative))
- SNORA14A (small nucleolar RNA, H/ACA box 14A)
- RP11-431N15.2
- KIRREL1-IT1 (KIRREL1 intronic transcript 1)
- CTC-360P9.4
- VMO1 (vitelline membrane outer layer 1 homolog)
- RP11-26J3.3
- SNX25P1 (sorting nexin 25 pseudogene 1)
- ULK4P1 (ULK4 pseudogene 1)
- CTD-2210P15.2
- IL1A (interleukin 1 alpha)
- SLC26A4 (solute carrier family 26 member 4)
- RNU6-518P (RNA, U6 small nuclear 518, pseudogene)
